# LINC02627

Organism: Homo sapiens
Source: Enrichr library lncHUB lncRNA Co-Expression
Set type: genes whose expression correlates most with the named gene across public RNA-seq samples
Resource: https://amp.pharm.mssm.edu/lnchub/

Genes (100):
SRGAP2, EBF3, ARHGAP25, KAZALD1, PLCG2, COL25A1, PAEP, SRPX, PIGF, POLR3D, ZPR1, RRP8, RHOQ, PCOLCE, OR6K2, SLC35B4, FKBP7, PLCL2, LPAR1, TMEM138, IL21R, ERP27, SPRED3, C5orf47, MCOLN2,
RBAK-RBAKDN, SLAMF9, ST3GAL6, KDM4D, CNR2, MAGEB1, ATP6V1A, CRTAP, OR51B5, CLECL1, P2RX5, RHEBL1, CLEC17A, ATP6V0D2, FMN1, ALX1, NRG2, IHO1, MAGEB6, DKKL1, CYTH3, PIP4P2, TEX48, OXCT1, OSTM1,
OPN1SW, CLNK, CCDC116, TTC7B, KLF14, RP9, MOB1B, LRFN5, CORO1A, GAS2, SPMAP2L, LHX8, EED, MORC1, STX7, LPXN, EBF2, PRSS35, OR51B4, EXTL2, STAP1, FKBP1A, SLC6A15, SIGLEC10, ZNF385C,
SEMA4F, NIBAN3, ITPRIPL1, TDRD3, NKX6-1, TNFRSF13B, PSAP, ENTHD1, IL10, SPRY2, DTX1, S1PR2, CYLC1, CLPB, PWP1, BATF, C7orf33, FBXO24, ETV5, OR1L8, LBX1, BCL2A1, FCRLA, TLR9, FKBP1C
